# Sleep Initiation And Maintenance Disorders

Organism: Homo sapiens
Source: Enrichr library PhenGenI Association 2021
Set type: genes mapped to variants associated with a trait
Resource: https://www.ncbi.nlm.nih.gov/gap/phegeni

Genes (34):
ADCK5 ADRA2A AK5 BTBD7P2 CCT6B CEP152 COX6CP6 FBN1 HCRTR2 LOC101927400 LOC401478 LRTM1 MAPRE1P1 MEIS1 MTNR1B MTUS2 NEDD4L P2RY2 PATJ PLCL1 POU3F4 PRIMA1 RGS16 RPL15P16 RPL17P6
RPL26P31 SATB2 SLC2A13 TERF1P4 TGFBI TMEM132E UQCRHP4 WDR27 WNT5A
